# inhibin

Organism: Homo sapiens
Source: Harmonizome dataset GeneRIF Biological Term Annotations
Set type: biological term
Association: gene-biological term associations from literature-supported statements describing functions of genes
Measurement: association by literature curation

Genes (38):
- PAX8 (paired box 8)
- FURIN (furin, paired basic amino acid cleaving enzyme)
- PAX2 (paired box 2)
- STAR (steroidogenic acute regulatory protein)
- ACVR1B (activin A receptor type 1B)
- TGFB1 (transforming growth factor beta 1)
- ACVR2B (activin A receptor type 2B)
- AKR1C3 (aldo-keto reductase family 1 member C3)
- FBN3 (fibrillin 3)
- VEGFA (vascular endothelial growth factor A)
- SMAD3 (SMAD family member 3)
- INHBA (inhibin subunit beta A)
- FST (follistatin)
- HSP90B1 (heat shock protein 90 beta family member 1)
- MLANA (melan-A)
- FSTL3 (follistatin like 3)
- NR0B1 (nuclear receptor subfamily 0 group B member 1)
- INHBC (inhibin subunit beta C)
- ERBB2 (erb-b2 receptor tyrosine kinase 2)
- GDF9 (growth differentiation factor 9)
- AMH (anti-Mullerian hormone)
- SMAD2 (SMAD family member 2)
- TFAP2A (transcription factor AP-2 alpha)
- PAPPA (pappalysin 1)
- CALB2 (calbindin 2)
- TGFBR3 (transforming growth factor beta receptor 3)
- MSMB (microseminoprotein beta)
- INHBB (inhibin subunit beta B)
- NR5A1 (nuclear receptor subfamily 5 group A member 1)
- AR (androgen receptor)
- INHA (inhibin subunit alpha)
- SMAD1 (SMAD family member 1)
- FSHB (follicle stimulating hormone subunit beta)
- TGFB2 (transforming growth factor beta 2)
- TNF (tumor necrosis factor)
- TNFRSF12A (TNF receptor superfamily member 12A)
- CGA (glycoprotein hormones, alpha polypeptide)
- INHBE (inhibin subunit beta E)
